Organism: Homo sapiens
Source: Rat Genome Database disease ontology annotations
Evidence codes: EXP inferred from experiment; IDA direct assay; IEP expression pattern

Genes annotated directly (5):
- FCGR3A (Fc gamma receptor IIIa): EXP from CTD PMID:26773105
- FCGR3B (Fc gamma receptor IIIb): EXP from CTD PMID:26773105
- INA (internexin neuronal intermediate filament protein alpha): severity, IDA PMID:20559547
- ITGAM (integrin subunit alpha M): EXP from CTD PMID:26773105
- SELP (selectin P): IEP PMID:20179168

Disease: Lupus Vasculitis, Central Nervous System
Central nervous system vasculitis that is associated with SYSTEMIC LUPUS ERYTHEMATOSUS. Clinical manifestations may include DEMENTIA; SEIZURES; CRANIAL NERVE DISEASES; HEMIPARESIS; BLINDNESS; DYSPHASIA; and other neurological disorders.
Identifier: DOID:9005125
Synonyms: Central Nervous System Lupus; Central Nervous System Systemic Lupus Erythematosis; Lupus Meningoencephalitides; Lupus Meningoencephalitis; Neuropsychiatric Systemic Lupus Erythematosus
Parent terms: is a meningoencephalitis; is a central nervous system vasculitis; is a systemic lupus erythematosus
